Disease: Lordosis
Species: Homo sapiens
Database: DisGeNET, all sources
UMLS: C0024003
Class: Disease or Syndrome

Score 0.1 to 0.3 (135):
- CAPN3 (calpain 3)
- SGCA (sarcoglycan alpha)
- ACP5 (acid phosphatase 5, tartrate resistant)
- ACTA1 (actin alpha 1, skeletal muscle)
- BIN1 (bridging integrator 1)
- KIF1A (kinesin family member 1A)
- BCR (BCR activator of RhoGEF and GTPase)
- CAV1 (caveolin 1)
- CFL2 (cofilin 2)
- COL1A1 (collagen type I alpha 1 chain)
- COL1A2 (collagen type I alpha 2 chain)
- COL2A1 (collagen type II alpha 1 chain)
- COL5A1 (collagen type V alpha 1 chain)
- COL5A2 (collagen type V alpha 2 chain)
- COL11A2 (collagen type XI alpha 2 chain)
- COMP (cartilage oligomeric matrix protein)
- CRKL (CRK like proto-oncogene, adaptor protein)
- CTSK (cathepsin K)
- DES (desmin)
- DMD (dystrophin)
- DNA2 (DNA replication helicase/nuclease 2)
- DYNC1H1 (dynein cytoplasmic 1 heavy chain 1)
- DNM2 (dynamin 2)
- TOR1A (torsin family 1 member A)
- ELN (elastin)
- EMD (emerin)
- FKTN (fukutin)
- FGFR3 (fibroblast growth factor receptor 3)
- FGFR2 (fibroblast growth factor receptor 2)
- FHL1 (four and a half LIM domains 1)
- FLNB (filamin B)
- FN1 (fibronectin 1)
- FOS (Fos proto-oncogene, AP-1 transcription factor subunit)
- FRG1 (FSHD region gene 1)
- GALNS (galactosamine (N-acetyl)-6-sulfatase)
- GLB1 (galactosidase beta 1)
- GTF2I (general transcription factor IIi)
- HNRNPA1 (heterogeneous nuclear ribonucleoprotein A1)
- HNRNPA2B1 (heterogeneous nuclear ribonucleoprotein A2/B1)
- HNRNPH2 (heterogeneous nuclear ribonucleoprotein H2)
- HSPG2 (heparan sulfate proteoglycan 2)
- IGHMBP2 (immunoglobulin mu DNA binding protein 2)
- IHH (Indian hedgehog signaling molecule)
- ITGA7 (integrin subunit alpha 7)
- L1CAM (L1 cell adhesion molecule)
- LAMA2 (laminin subunit alpha 2)
- LIMK1 (LIM domain kinase 1)
- LMNA (lamin A/C)
- MMP13 (matrix metallopeptidase 13)
- MYH7 (myosin heavy chain 7)
- MYL2 (myosin light chain 2)
- NEB (nebulin)
- NOTCH3 (notch receptor 3)
- NPR2 (natriuretic peptide receptor 2)
- PCYT1A (phosphate cytidylyltransferase 1A, choline)
- PPARG (peroxisome proliferator activated receptor gamma)
- MAPK1 (mitogen-activated protein kinase 1)
- MASP1 (MBL associated serine protease 1)
- NECTIN1 (nectin cell adhesion molecule 1)
- RET (ret proto-oncogene)
- RFC2 (replication factor C subunit 2)
- RMRP (RNA component of mitochondrial RNA processing endoribonuclease)
- RYR1 (ryanodine receptor 1)
- SCN4A (sodium voltage-gated channel alpha subunit 4)
- SCN9A (sodium voltage-gated channel alpha subunit 9)
- SGCG (sarcoglycan gamma)
- TBX6 (T-box transcription factor 6)
- TFAP2A (transcription factor AP-2 alpha)
- TGFB1 (transforming growth factor beta 1)
- TPM2 (tropomyosin 2)
- TPM3 (tropomyosin 3)
- TRPS1 (transcriptional repressor GATA binding 1)
- TTN (titin)
- TWIST1 (twist family bHLH transcription factor 1)
- VCP (valosin containing protein)
- CLIP2 (CAP-Gly domain containing linker protein 2)
- NAA10 (N-alpha-acetyltransferase 10, NatA catalytic subunit)
- DYSF (dysferlin)
- COLQ (collagen like tail subunit of asymmetric acetylcholinesterase)
- PPM1D (protein phosphatase, Mg2+/Mn2+ dependent 1D)
- SYNGAP1 (synaptic Ras GTPase activating protein 1)
- HERC1 (HECT and RLD domain containing E3 ubiquitin protein ligase family member 1)
- BAZ1B (bromodomain adjacent to zinc finger domain 1B)
- HACD1 (3-hydroxyacyl-CoA dehydratase 1)
- TRIP11 (thyroid hormone receptor interactor 11)
- EIF2AK3 (eukaryotic translation initiation factor 2 alpha kinase 3)
- GTF2IRD1 (GTF2I repeat domain containing 1)
- CUL7 (cullin 7)
- SPEG (striated muscle enriched protein kinase)
- KLHL41 (kelch like family member 41)
- AGPAT2 (1-acylglycerol-3-phosphate O-acyltransferase 2)
- COLEC10 (collectin subfamily member 10)
- POP1 (POP1 ribonuclease P/MRP subunit)
- RAB3GAP1 (RAB3 GTPase activating protein catalytic subunit 1)
- SYNE2 (spectrin repeat containing nuclear envelope protein 2)
- EXOC6B (exocyst complex component 6B)
- BICD2 (BICD cargo adaptor 2)
- SYNE1 (spectrin repeat containing nuclear envelope protein 1)
- SMCHD1 (structural maintenance of chromosomes flexible hinge domain containing 1)
- OBSL1 (obscurin like cytoskeletal adaptor 1)
- RAB3GAP2 (RAB3 GTPase activating non-catalytic protein subunit 2)
- BSCL2 (BSCL2 lipid droplet biogenesis associated, seipin)
- TBL2 (transducin beta like 2)
- POMT2 (protein O-mannosyltransferase 2)
- SMARCAL1 (SNF2 related chromatin remodeling annealing helicase 1)
- NSDHL (NAD(P) dependent 3-beta-hydroxysteroid dehydrogenase NSDHL)
- INPP5K (inositol polyphosphate-5-phosphatase K)
- MAP3K20 (mitogen-activated protein kinase kinase kinase 20)
- RETREG1 (reticulophagy regulator 1)
- DYM (dymeclin)
- BCOR (BCL6 corepressor)
- SETD5 (SET domain containing 5)
- POMGNT1 (protein O-linked mannose N-acetylglucosaminyltransferase 1 (beta 1,2-))
- IARS2 (isoleucyl-tRNA synthetase 2, mitochondrial)
- ZC4H2 (zinc finger C4H2-type containing)
- LMOD3 (leiomodin 3)
- SELENON (selenoprotein N)
- PLEKHG5 (pleckstrin homology and RhoGEF domain containing G5)
- TRPV4 (transient receptor potential cation channel subfamily V member 4)
- TRAPPC11 (trafficking protein particle complex subunit 11)
- MTMR14 (myotubularin related protein 14)
- WNK1 (WNK lysine deficient protein kinase 1)
- COLEC11 (collectin subfamily member 11)
- FKRP (fukutin related protein)
- TMEM43 (transmembrane protein 43)
- CCDC8 (coiled-coil domain containing 8 subunit of 3M complex)
- SLC10A7 (solute carrier family 10 member 7)
- GNPTG (N-acetylglucosamine-1-phosphate transferase subunit gamma)
- KLC4 (kinesin light chain 4)
- CANT1 (calcium activated nucleotidase 1)
- B3GALT6 (beta-1,3-galactosyltransferase 6)
- AMER1 (APC membrane recruitment protein 1)
- CAVIN1 (caveolae associated protein 1)
- KY (kyphoscoliosis peptidase)
- DUX4 (double homeobox 4)

Score below 0.1, mostly text-mined (25):
GPER1 ESR1 ESR2 FTH1 ROM1 AMH ARSD CD6 CRP CYP19A1 GH1 GNRH1 OPRK1 OPRL1 PDE4A PGR PNOC POMC ADAMTS1 LIAS CHPT1 PROK2 DHDDS KISS1R CRPPA
